vestibular reflex
Mus musculus, Gene Ontology annotations

A reflex process in which a response to an angular or linear acceleration stimulus begins with an afferent nerve impulse from a receptor in the inner ear and ends with the compensatory action of eye muscles. Signaling never reaches a level of consciousness.

Identifier: GO:0060005
Parent terms: is a reflex
Child terms with annotated genes: linear vestibuloocular reflex (1)
Aspect: biological process
Evidence codes: IBA biological aspect of ancestor; IGI genetic interaction; IMP mutant phenotype

Genes annotated directly (6):
- Zpld1 (zona pellucida like domain containing 1): acts upstream of or within, IMP PMID:31455802
- Tmc2 (transmembrane channel-like gene family 2): acts upstream of or within, IGI with Tmc1 PMID:22105175; IGI with Tmc1 PMID:24981230 | involved in, IBA
- Tmc1 (transmembrane channel-like gene family 1): acts upstream of or within, IGI with Tmc2 PMID:22105175; IGI with Tmc2 PMID:24981230; IMP PMID:24981230 | involved in, IBA
- Slitrk6 (SLIT and NTRK-like family, member 6): acts upstream of or within, IMP PMID:19936227
- Pmp22 (peripheral myelin protein 22): acts upstream of or within, IMP PMID:12359155
- Nr4a3 (nuclear receptor subfamily 4, group A, member 3): acts upstream of or within, IMP PMID:11784868
